early eMTOC assembly
Schizosaccharomyces pombe, PomBase single-locus phenotype annotations

A cellular process phenotype in which equatorial microtubule organizing center (eMTOC) assembly occurs earlier than normal. eMTOC assembly is the aggregation, arrangement and bonding together of a set of components to form an equatorial microtubule organizing center.

Identifier: FYPO:0007985
Parent terms: is a abnormal eMTOC assembly

Genes whose perturbation gives this phenotype (1):
- rsp1 (random septum position protein, DNAJ domain protein Rsp1): rsp1-1 (amino_acid_mutation, Not assayed or wild type, microscopy) PMID:15068790
